3'-phospho-5'-adenylyl sulfate transmembrane transport
Rattus norvegicus, Gene Ontology annotations

The process in which 3'-phospho-5'-adenylyl sulfate is transported across a membrane.

Identifier: GO:1902559
Synonyms: 3'-phosphoadenosine 5'-phosphosulfate transmembrane transport
Parent terms: is a 3'-phosphoadenosine 5'-phosphosulfate transport; is a purine-containing compound transmembrane transport; is a nucleotide transmembrane transport
Aspect: biological process
Evidence codes: IEA electronic annotation

Genes annotated directly (2):
- Slc35b3 (solute carrier family 35 member B3): involved in, IEA
- Slc35b2 (solute carrier family 35 member B2): involved in, IEA
